PD229855
Homo sapiens, Probes & Drugs

Targets (7):
- RORC (RAR related orphan receptor C): biochemical pActivity 4.45
- HTT (huntingtin): biochemical pActivity 4.9
- FTL (ferritin light chain): biochemical pActivity 4.45
- ALDH1A1 (aldehyde dehydrogenase 1 family member A1): biochemical pActivity 4.6
- NPSR1 (neuropeptide S receptor 1): biochemical pActivity 5.0
- LMNA (lamin A/C): biochemical pActivity 4.9
- ICMT (isoprenylcysteine carboxyl methyltransferase): biochemical pActivity 6.92
